# MAP4K5 (mitogen-activated protein kinase kinase kinase kinase 5)

Organism: Homo sapiens
Source: KEA3, mentha library
Content: binding partners from mentha

Interacting proteins (19):
NEDD4 ELAVL1 FYN SETDB1 CDRT15 COPS5 GRB2 NTRK1 CANX NCK1 PPM1B ZNF440 HCK MAP4K3 SMURF1 PPM1A CRKL CRK TRAF2
